Organism: Rattus norvegicus
Source: Gene Ontology annotations
Aspect: molecular function
Evidence codes: IBA biological aspect of ancestor; IDA direct assay; IEA electronic annotation; ISO sequence orthology

Genes annotated directly (5):
- Cd8b (CD8 subunit beta): enables, IEA
- Tap1 (transporter 1, ATP binding cassette subfamily B member): enables, IDA PMID:12047747; IEA; ISO
- Tap2 (transporter 2, ATP binding cassette subfamily B member): contributes to, IDA PMID:10508608 | enables, IDA PMID:12047747
- Cd244l1 (CD244 molecule like 1): enables, IBA
- Pdia3 (protein disulfide isomerase family A, member 3): enables, IDA PMID:9637924

Genes annotated directly: enables, ISO (10):
- Tubb4a
- Tubb4b
- Tubb3
- Derl1 (derlin 1)
- RT1-A2
- Klrk1 (killer cell lectin like receptor K1)
- Tubb6
- Bcap31 (B-cell receptor-associated protein 31)
- Pilrb1 (paired immunoglobin-like type 2 receptor beta 1)
- Atp5f1b (ATP synthase F1 subunit beta)

Genes annotated directly: enables, IEA; ISO (4):
- Atp5f1a (ATP synthase F1 subunit alpha)
- Mfsd6 (major facilitator superfamily domain containing 6)
- Tubb5
- Vcp (valosin-containing protein)

GO term: MHC class I protein binding
Binding to a major histocompatibility complex class I molecule; a set of molecules displayed on cell surfaces that are responsible for lymphocyte recognition and antigen presentation.
Identifier: GO:0042288
Synonyms: major histocompatibility complex class I binding
Parent terms: is a MHC protein binding
